# BIOCARTA_ASBCELL_PATHWAY

Organism: Homo sapiens
Source: MSigDB 2026.2.Hs, BioCarta pathways

Antigen Dependent B Cell Activation. A key part of the immune system is the production of immunoglobulins (antibodies) by B cells to bind and inactivate specific foreign antigens. The body produces B cells with a wide range of antigen specificities in the immunoglobulin B cell receptor, one antigen specificity per cell. When the B cell receptor immunoglobulin binds antigen, that cell is activated to proliferate and create plasma cells secreting immunoglobulins to bind that specific antigen. B cell activation also creates memory cells with the same antigen specificity that do not actively secrete immunoglobulin but provide for rapid future immune responses to the same antigen. B cells are not activated by antigen on their own, but require interaction with helper CD4+ T cells to become activated and proliferate. The B cell first expresses immunoglobulin on the cell surface as the B cell receptor. If the B cell receptor immunoglobulin binds specific antigen, then the cell internalizes the antigen and presents it to T cells in MHC II, where it is recognized by the T cell receptor. In addition to the interaction between the T cell receptor and the B cell MHC-antigen, T cell interaction with the B cell involves additional positive and negative regulatory signals. CD40 interaction with CD40L and CD28 interaction with CD80 provide positive costimulatory signals that stimulate B cell activation and proliferation. T cell receptor activation induces expression of molecules like the CD40 ligand that modulate the B cell-T cell interaction. The CD40-CD40L interaction induces cytokine production and expression of other genes and alters the fate of the B cell involved in the interaction. If the interaction between CD40 and CD40L is prolonged, the B cell can be induced to become a memory cell rather than a plasma cell. Fas ligand binding to Fas between B and T cells may negatively modulate B cell activation, inducing apoptosis that limits B cell proliferation and activation. Cytokines like IL-2, IL-4 and IL-10 also play an important role in B cell activation.

Members (15):
- CD28 (CD28 molecule)
- CD4 (CD4 molecule)
- CD40 (CD40 molecule)
- CD40LG (CD40 ligand)
- CD80 (CD80 molecule)
- FAS (Fas cell surface death receptor)
- FASLG (Fas ligand)
- HLA-DRA (major histocompatibility complex, class II, DR alpha)
- HLA-DRB1 (major histocompatibility complex, class II, DR beta 1)
- HLA-DRB3 (major histocompatibility complex, class II, DR beta 3)
- HLA-DRB4 (major histocompatibility complex, class II, DR beta 4)
- HLA-DRB5 (major histocompatibility complex, class II, DR beta 5)
- IL10 (interleukin 10)
- IL2 (interleukin 2)
- IL4 (interleukin 4)
